Organism: Rattus norvegicus
Source: Gene Ontology annotations
Aspect: molecular function
Evidence codes: IEA electronic annotation; ISO sequence orthology

Genes annotated directly (1):
- Dot1l: enables, IEA; ISO

GO term: histone H3K79 methyltransferase activity
Catalysis of the reaction: S-adenosyl-L-methionine + histone H3 L-lysine (position 79) = S-adenosyl-L-homocysteine + histone H3 N6-methyl-L-lysine (position 79). This reaction is the addition of a methyl group to the lysine residue at position 79 of the histone H3 protein.
Identifier: GO:0031151
Synonyms: histone H3K79 methylase activity; histone lysine N-methyltransferase activity (H3-K79 specific); histone methylase activity (H3-K79 specific); histone methyltransferase activity (H3-K79 specific); histone-H3K79 methyltransferase activity
Parent terms: is a protein-lysine N-methyltransferase activity; is a histone H3 methyltransferase activity
Child terms with annotated genes: histone H3K79 trimethyltransferase activity (1)
